Set: PIP2(16:0/18:1(9Z))
Species: Homo sapiens
Database: Harmonizome dataset HMDB Metabolites of Enzymes
Link: http://www.hmdb.ca/metabolites/HMDB10037
Set type: metabolite
Association: protein-metabolite associations by manual literature curation
Measurement: association by literature curation

Genes (80):
PIGC, PIGG, PIGM, PLCG1, PTDSS2, PIGT, PLCB2, PITPNA, PLCH1, ATP8A2, PLCH2, PLSCR1, PISD, ATP10A, PIGL, PLCD3, ATP10D, PIGV, ATP8B2, CAVIN2, PIP4P2, ATP8B4, PLCXD3, PLA1A, PLSCR2,
TPTE2, PIGQ, PIK3CB, PIGS, ATP9A, ATP11B, PLCZ1, PLSCR3, PIGO, PTDSS1, INPPL1, PIGW, ATP8B3, PIGB, PITPNB, PIK3CG, PIGY, PITPNM2, PLCXD2, PLCD1, PIK3C3, PIGZ, ATP11C, PIK3CD, PITPNM1,
PREX1, PLCE1, PTEN, PITPNM3, PLCXD1, PLCB3, PIGH, PLSCR5, PIGN, ACAP1, PIP4P1, INPP5D, PLCG2, PLSCR4, PIK3CA, PLCB1, PIGA, ATP10B, PLCD4, PIGU, ATP11A, PLCB4, ATP8A1, PIGF, ASAP1,
ATP8B1, PITPNC1, PLTP, PLEKHA8, PIGX
